# Charcot-Marie-tooth disease type 1H

Organism: Homo sapiens
Source: Rat Genome Database disease ontology annotations
Evidence codes: IAGP association of genotype and phenotype

A Charcot-Marie-Tooth disease type 1 characterized by foot deformities, upper or lower limb sensory disturbances, and motor deficits (mainly impaired gait) that has material basis in heterozygous mutation in the FBLN5 gene, encoding fibulin-5, on chromosome 14q32. The disorder is slowly progressive and becomes more apparent with age.

Genes annotated directly (1):
- FBLN5 (fibulin 5): IAGP from ClinVar; IAGP from OMIM; IAGP from ClinVar PMID:16652333; 1 more

Identifier: DOID:0070833
Synonyms: CHARCOT-MARIE-TOOTH DISEASE, DEMYELINATING, IIA 1H; Charcot-Marie-Tooth neuropathy type 1H; CMT1H; demyelinating Charcot-Marie-Tooth disease type 1H; hereditary motor and sensory neuropathy, IH; hereditary neuropathy with or without age-related macular degeneration
Parent terms: is a Charcot-Marie-Tooth disease type 1; is a autosomal dominant disease
